# bird fancier's lung

Organism: Rattus norvegicus
Source: Rat Genome Database disease ontology annotations
Evidence codes: ISO sequence orthology

An extrinsic allergic alveolitis which is caused by inhalation of antigens from avian excreta. The disease has symptom abrupt onset of dyspnea, has symptom cough, has symptom malaise, and has symptom fever, after exposure to antigen.

Genes annotated directly (5):
- Muc1 (mucin 1, cell surface associated): ISO PMID:15881280
- Il13 (interleukin 13): ISO PMID:31830693
- Il10 (interleukin 10): ISO PMID:31830693
- Il5 (interleukin 5): ISO PMID:31830693
- Il17f (interleukin 17F): ISO PMID:31830693

Identifier: DOID:13891
Synonyms: avian hypersensitivity pneumonitides; Avian Hypersensitivity Pneumonitis; bird breeder's lung; Bird Fancier's Lungs; Bird Fancier Lung; Bird Fanciers Lung
Parent terms: is a extrinsic allergic alveolitis; is a Occupational Diseases
